Compound: GNF-PF-992
Species: Homo sapiens
Database: DGIdb

Targets (9):
- NPC1 (NPC intracellular cholesterol transporter 1): DTC
- SMN2 (survival of motor neuron 2, centromeric): DTC
- SENP8 (SUMO peptidase family member, NEDD8 specific): DTC
- RAB9A (RAB9A, member RAS oncogene family): DTC
- SENP7 (SUMO specific peptidase 7): DTC
- SMN1 (survival of motor neuron 1, telomeric): DTC
- ACP1 (acid phosphatase 1): DTC
- POLB (DNA polymerase beta): DTC
- SENP6 (SUMO specific peptidase 6): DTC
